Organism: Mus musculus
Source: MSigDB 2026.2.Mm, GO cellular component

Members (613):
A4galt, A4gnt, Abca12, Abca5, Abca6, Abca7, Abcb11, Abcb1b, Abcb4, Abcb6, Abcg1, Abhd14a, Acbd3, Acer2, Acer3, Actr3, Adam10, Agtrap, Aldh7a1, Ap1g2, Ap3d1, Aph1a, Aph1b, Apoo, Arcn1,
Arf1, Arf4, Arfgap1, Arfgap2, Arfgap3, Arfgef1, Arfgef2, Arfip1, Arhgap21, Arhgap32, Arl1, Arl3, Armh3, Asah2, Asap1, Atf6, Atg9a, Atg9b, Atl1, Atp2c1, Atp2c2, Atp7b, Atp8a2, AU040320, B3galnt1,
B3galnt2, B3galt1, B3galt2, B3galt4, B3galt5, B3galt6, B3galt9, B3gat1, B3gat2, B3gat3, B3gnt2, B3gnt3, B3gnt4, B3gnt5, B3gnt6, B3gnt7, B3gnt8, B3gnt9, B4galnt1, B4galnt2, B4galt4, B4gat1, BC004004, Bcap31, Bet1,
Bet1l, Blzf1, C3, Cabp1, Cadm4, Camk1g, Casd1, Cav1, Cav2, Cav3, Cbfa2t3, Cdc42, Cfb, Cfp, Chp1, Chpf2, Chpt1, Chst1, Chst10, Chst11, Chst12, Chst13, Chst14, Chst15, Chst2,
Chst3, Chst4, Chst5, Chst7, Chst8, Chst9, Clcn3, Clcn5, Cln3, Clstn1, Clstn2, Clstn3, Cnih1, Cog1, Cog2, Cog4, Cog5, Cog6, Cog7, Cog8, Cop1, Copa, Copb1, Copb2, Cope,
Copg1, Copg2, Copz1, Copz2, Coro7, Cracr2a, Creb3, Creb3l1, Creb3l2, Creb3l4, Crhr2, Cspg5, Cttn, Cux1, Cyp2e1, Dbnl, Dennd5a, Dhcr24, Dhh, Dipk2a, Dnm1l, Dnm2, Dop1a, Dop1b, Drd2,
Dse, Ebag9, Ece2, Eef1ece2, Egfr, Emp2, Entpd4, Entpd6, Erc1, Ergic1, Ergic3, Ext1, Ext2, Faah, Faim2, Fam20b, Fam20c, Fkrp, Fktn, Fndc3a, Ftcd, Furin, Fut9, Fzd5, Gabarap,
Gabarapl2, Gad2, Gal3st1, Gal3st2c, Galnt10, Galnt11, Galnt12, Galnt13, Galnt14, Galnt15, Galnt16, Galnt17, Galnt18, Galnt4, Galnt5, Galnt6, Galnt7, Galnt9, Galntl6, Gask1b, Gba2, Gbf1, Gbgt1, Gbp2, Gbp2b,
Gbp3, Gbp4, Gbp5, Gbp7, Gcc1, Gcnt1, Gcnt2, Gcnt3, Gcnt4, Gcnt7, Gfy, Gimap1, Glce, Glg1, Glipr2, Glt8d1, Gnai3, Gnpnat1, Gnptab, Gnptg, Golga1, Golga2, Golga3, Golga4, Golga5,
Golga7, Golga7b, Golim4, Golph3, Golph3l, Golt1a, Golt1b, Gopc, Gorasp2, Gosr1, Gosr2, Gper1, Gpr108, Gpr89, Gpsm1, Grina, Grm6, H2-D1, H2-K1, H2-M10.1, H2-M10.2, H2-M10.4, H2-M2, H2-M3, H2-Q1,
H2-Q10, H2-Q2, H2-Q4, H2-Q6, H2-Q7, H2-T23, Hace1, Has2, Has3, Hepacam2, Hhat, Hid1, Hpd, Hras, Hs2st1, Hs3st2, Hs3st3a1, Hs3st3b1, Hs3st5, Hs3st6, Huwe1, Hyal2, Ica1, Ift27, Igf2r,
Igtp, Ihh, Il17rd, Inpp5e, Irgm1, Irgm2, Itm2b, Kdelr1, Kdelr2, Kdelr3, Kif13a, Kpna2, Large1, Large2, Ldlrad4, Leprot, Lfng, Litaf, Llgl1, Lman1, Lman1l, Lman2, Lman2l, Lmtk3, Lpcat1,
Lpcat2, Lrrk2, Lyset, Lysmd3, Mall, Man1a, Man1a2, Man1c1, Man2a1, Man2a2, Manea, Maneal, Map4k2, Mapk8ip3, Mapkap1, Marchf2, Marchf4, Marchf8, Marchf9, Mbtps1, Mbtps2, Mfng, Mfsd14a, Mgat1, Mgat2,
Mgat4a, Mgat4b, Mgat4c, Mgat4d, Mgat5, Mgat5b, Mmd2, Mmgt1, Mmgt2, Mmp14, Mospd1, Mphosph9, Mpp4, Mr1, Mtcl2, Mtor, Mymk, Mymx, Myo18a, Naa60, Napepld, Ncstn, Ndfip1, Ndfip2, Ndst1,
Ndst2, Ndst3, Ndst4, Nipal1, Nlrp3, Nmnat2, Notch1, Nras, Nsf, Nucb1, Oas2, Osbp, Otof, Panx2, Paqr3, Paqr4, Parm1, Pcsk4, Pcsk5, Pcsk7, Pdcd10, Pgap2, Pgap3, Pgap4, Pi4k2a,
Pi4k2b, Pi4kb, Pikfyve, Pitpnb, Pja2, Pkmyt1, Pla2g4a, Plce1, Pld1, Pld3, Plpp3, Pmepa1, Pofut3, Pofut4, Pomgnt1, Prkce, Prkci, Prkn, Psen1, Psen2, Psenen, Ptges2, Pxylp1, Pycard, Qpctl,
Qsox1, Rab10, Rab11a, Rab11fip3, Rab11fip5, Rab12, Rab14, Rab1a, Rab21, Rab26, Rab29, Rab2a, Rab2b, Rab30, Rab33b, Rab36, Rab40c, Rab43, Rab44, Rab6a, Rab6b, Rab9, Rac1, Rap1gap, Rasgrp1,
Rer1, Rfng, Rgp1, Rhbdd2, Rhbdf1, Rheb, Rhou, Rnd3, Rnf121, Rnf125, Rnf24, Rock1, Rras2, Rtn1, Rtn3, Rxylt1, Sacm1l, Samd8, Scamp3, Scamp5, Scap, Scara3, Scfd1, Scoc, Scyl3,
Sec16a, Sec16b, Sec22b, Sec23a, Serinc3, Sgms1, Sgms2, Sh3bp5, Sh3glb1, Shh, Slc10a7, Slc16a13, Slc26a9, Slc2a1, Slc30a1, Slc30a10, Slc30a5, Slc30a7, Slc30a8, Slc35a1, Slc35a2, Slc35a3, Slc35a4, Slc35a5, Slc35b1,
Slc35b2, Slc35b3, Slc35b4, Slc35c1, Slc35c2, Slc35d1, Slc35d2, Slc35d3, Slc35e1, Slc35e2, Slc35e3, Slc35e4, Slc35f2, Slc35g3, Slc39a13, Slc50a1, Slc9a8, Smpd3, Smpd4, Snap29, Snapin, Sorl1, Sppl2b, Spring1, Sptbn2,
Srebf1, Srebf2, Srgn, St3gal2, St3gal5, St3gal6, St6gal1, St6galnac1, St6galnac2, St6galnac3, St6galnac4, St6galnac5, St6galnac6, St8sia1, St8sia2, St8sia3, St8sia4, St8sia5, St8sia6, Steap2, Steap4, Sting1, Stk24, Stk25, Stk26,
Stx12, Stx16, Stx18, Stx5a, Stx6, Surf4, Svip, Sybu, Sys1, Tapbp, Tapbpl, Tbc1d20, Tex261, Tlcd3b, Tlr9, Tmbim1, Tmbim4, Tmc6, Tmc8, Tmco1, Tmco3, Tmed10, Tmed9, Tmem130, Tmem132a,
Tmem165, Tmem167, Tmem167b, Tmem181a, Tmem241, Tmem50b, Tmem59, Tmem59l, Tmem87a, Tmem87b, Tmf1, Tnfrsf1a, Tnks, Tnks2, Tpst1, Tpst2, Tpte, Traf3ip3, Trappc3, Trappc4, Trim23, Trip11, Trpc2, Tvp23b, Ubiad1,
Ugcg, Unc50, Uso1, Usp32, Ust, Uxs1, Vapa, Vps13b, Vps45, Vti1a, Wasl, Whamm, Wls, Wscd1, Wscd2, Xylt1, Xylt2, Yif1a, Yif1b, Yipf6, Ykt6, Zdhhc12, Zdhhc13, Zdhhc14, Zdhhc15,
Zdhhc17, Zdhhc18, Zdhhc19, Zdhhc2, Zdhhc20, Zdhhc21, Zdhhc22, Zdhhc23, Zdhhc3, Zdhhc4, Zdhhc7, Zdhhc8, Zdhhc9

Gene list: GOCC_GOLGI_MEMBRANE
Golgi membrane
Exact source: GO:0000139
